granzyme-mediated apoptotic signaling pathway (GO:0008626)
Mus musculus, miEAA, GO Annotations indirect mature

microRNAs (2):
mmu-miR-15a-5p mmu-miR-340-5p
